Organism: Canis lupus familiaris
Source: miRDB v6.0
Method: targets predicted by MirTarget, scored from 50 to 100; a score above 80 is most likely real

Predicted targets, score 80 to 90 (18):
ABHD14B, ATG4D, AURKA, CNOT2, COX18, FYCO1, GAB2, GOLT1B, MTMR3, NAP1L1, PHOSPHO1, PRPF40A, RAB3A, RNF6, SMIM2, SPTBN2, VPS53, WDR43

Predicted targets, score 90 to 100 (6):
- LEP (leptin)
- LIMD1 (LIM domain containing 1)
- NASP (nuclear autoantigenic sperm protein)
- PPRC1 (PPARG related coactivator 1)
- SYT6 (synaptotagmin 6)
- VSIG10L (V-set and immunoglobulin domain containing 10 like)

Transcript models since retired from RefSeq, score 80 or more (38):
XM_003435066, XM_014117964, XM_005641880, XM_005624986, XM_005628341, XM_005624626, XM_005628340, XM_014120707, XM_014119517, XM_014120706, XM_005616244, XM_005631420, XM_005624624, XM_014114909, XM_014122555, XM_014107179, XM_014106605, XM_532231, XM_005637648, XM_014116832, XM_005628342, XM_014113960, XM_014115914, XM_014119515, XM_005632634,
XM_005624625, XM_849522, XM_014120704, XM_014108322, XM_014119516, XM_005637647, XM_014122568, XM_014120708, XM_005630639, XM_005629057, XM_014119519, XM_005617208, XM_014122556

microRNA: cfa-miR-1306
